Men1 (multiple endocrine neoplasia 1) (part 3 of 3)
Mus musculus, TFLink, small- and large-scale evidence

Targets, continued:
Cish Dnajc2 Rnf43 Mrpl9 Mab21l2 Fbxl17 Spcs3 Psmd6 Elp1 Jmjd4 Kdm7a Ap3b2 Bmp7 Dglucy Nphs1 Nsdhl Srcap Gne Mccc2 Herc3 Tbpl1 Prr14l Lkaaear1 Crcp Ddb2
Jpt2 Tsen54 Anapc7 Tnrc6b Dcun1d1 Cilp2 Pgpep1l Enkd1 Tarbp2 Vps33b Sp7 Rbm48 Sys1 Fbxl12 Dnaja3 Haus2 Rap1gds1 Mpp3 Zswim3 Ppp1r16a Fbxo46 Ccdc69 Rrm2 Rgs16 Carm1
Zfhx3 Rfx5 Dnaaf2 Cacnb4 Cox5b-ps Atp5if1 Cux1 Kcnj15 Gna13 Spg21 Zfp41 Gm10699 Tspan5 Ism2 Igf1r Krcc1 Tmem237 Nans Shisa7 Dcdc2b Lrrc56 Spata18 Zbtb33 E2f1 Rusf1
Kiz Pdxp Fam174c Ina Ninl Nop58 Cmpk2 Cyfip2 Enc1 Ubl3 Kmt5b Cdk1 Smpd3 Plekho1 Fbxo11 Fmnl1 Gbp7 Noc2l Fzd7 Ugp2 Atp6v0a1 Trim39 Sema3a Klc3 Prdm6
Gstp2 Uqcc2 Dhrs7 Nle1 Kbtbd8 Itm2b Lpar5 Septin9 Gpr152 Tmem229b Doc2b Ccnd3 Vav3 Mrpl1 Senp8 Castor1 Zfp319 Prss16 Cbll1 Kcnc4 Ovgp1 Psat1 Rpl8 Fam13c Usp6nl
Ddx18 Mrpl42 Ppt1 Patl2 Ptgir Prpsap2 Mei1 Rpl13a Cep41 Gimap7 Adcy5 Gemin2 Gle1 Elapor2 Gm10941 Dnmt1 Fntb Zranb3 Scfd1 Arl4d Polr2j Eef1b2 Gstp1 Tor1aip1 Syt2
Sft2d1 Sumo2 Hspg2 Lhx6 Mcrip2 Arhgap18 Supt5 Sbno2 Zfand2a Slfn3 Serf1 Card6 Wfdc3 Zfp280d Ube2i Coro7 Mon2 Rcsd1 Tmem71 Tor3a Abcb8 Eif3h Parp14 Epn2 Top3a
Zbtb48 Ttll3 Tmem86a Sgk3 Dll3 Zdhhc5 Gramd2b Pus10 Atrnl1 Kcna3 Egr1 Zc3h15 Sec22a Tulp4 Saraf Syngr3 Cpne9 Itgb6 Il6ra Hic1 Dync1i2 Srp19 Cenpe Hspa2 Maf1
Rtp3 Crtam Rere Nars1 Tacc1 Zfp429 Pde4b Zmiz1 Dipk2b Tsga10 Polr2k Tmx4 Tmem69 Arfgef3 Noc3l Rnf166 Rragc Rgl1 Gdpd5 Ccnl2 Spsb2 Xpo4 Cbx1 Nfatc3 Wdr75
Qtman Ccdc61 Mims1 Donson Map1b Plekhd1 Top2a Zc3hav1 Pigx Clic1 Map3k8 Tesc Adgrl1 Plod1 Dexi Tspan33 Taf8 Actn3 Als2 Adgra3 B230307C23Rik Tmx1 Fen1 Zfp383 Mgat3
Tmem222 Nxn Emc9 Hspb9 Brms1 Arhgap1 H2bc22 Ppm1l Lrrc34 Slc25a32 Lsm4 Ckap4 Usp47 Gng13 Mycbp2 Nop53 Mlx Mrpl30 Cdk5 Sms Nceh1 A930002H24Rik Tmem91 Mtmr12 Izumo1
Hoxa7 Dennd4b Chmp1a Snx30 Cops9 Kifbp Ppif Cd320 Exo1 Atp8b2 Slc35f6 Endod1 A430033K04Rik Mgst3 Cracr2b Stn1 Fancb Eva1c Defb20 Cracd Fzr1 Arvcf H2bc21 Dennd10 Bud31
Tmem64 Mettl13 Cblc Ddx51 Zbtb34 Ero1b Arid5a Lgals8 St13 Capn10 Cct2 Rpl26 C2cd2 Dnajb9 Mrpl4 Peg3 Kcnh3 Bst2 Trpt1 Hsph1 Shc4 Lifr Nutf2 Xirp1 Rnasel
Snx14 Arid3a Tubg1 Exosc1 Vangl2 Srrm1 Lnpep B430218F22Rik Mmab Rnf135 Pip5k1b Iah1 Nemp2 Prmt7 Nsmaf Ppp1r14b Foxn3 Itpripl2 Prnd Rell2 Camk2n2 Ak9 Mtor Ier3 Mrps2
Fam187b Batf2 Cped1 B3gnt2 Zbtb41 Mcph1 Eno4 Bap1 Dnmt3a Oxsr1 Rasd2 Akap12 Snrpb Pif1 Rtraf Slc12a7 Ppard Tns4 Dda1 Espn Gphn Klhdc1 Med12l Klf13 Sinhcaf
Pidd1 Gm28047 Myh11 Actr2 Ctr9 Tbp Lpcat4 Ndufa13 Golm2 Rdx Shb Tsen34 Cfap210 Nfrkb Smarcc2 Lmbr1l Gbp10 Tmem186 Ttll4 Gcc2 Sfxn2 Rdh5 Cenpp Kif3c Wiz
Slc25a51 Gjb6 Glis3 Ckap5 Nfatc2ip Rps12 Morf4l2 Pde4c Nadk Snx1 Dram1 Xpot Farsb Sox9 Tpra1 Ints12 Chd9 Kras Man1c1 Ago1 Apip Lrrc31 Lax1 Vrk1 Slc18b1
Cdkn2d Zbtb35 Cbx6 Prlh Utp15 Zfp217 Tradd Nt5dc1 Mbnl1 Wwox Ap1g1 Metap1d Tmem242 Slx4 Slc71a2 Actl11 Gtf2e1 Trim32 Mkrn2 Hoxa3 Foxb2 Gm10762 Wdr11 Gpr183 Plcd3
Polr1e Ascl1 Gpat4 Rnf170 Bcl2l12 Hmg20b Notum Tuba4a Csnk2a1 Grina Pdcd11 Hecw2 Zfp365 Retsat Klhl25 Chd7 Anp32b Asxl2 Cnnm2 Tpgs2 Gmcl1 Brwd1 Acot11 Rabl3 Socs5
Golph3l Ldaf1 Src Vars2 Mettl15 Acadl Cd59b Tmem132a Cuedc1 Polr3gl Prune1 Eif1b Braf Actr1b Rps14 Gpi1 N4bp2 Sec62 G6pc3 Pmm1 Thrap3 Dapp1 Trim11 Itih5 Racgap1
Uqcr10 Gpc2 Mllt6 Acbd4 Plin4 Gas2 Dgka Dhrs13 Stx18 Coro1b Cul3 Rpl37 Chd5 Ehbp1 Fgd6 1810010H24Rik Bcl2l2 Zfp472 Xpo6 Zfp219 Tmprss12 Tm7sf2 Ppwd1 Skic3 Exoc6
Ocstamp Camsap1 Snx32 Nup88 Arap1 Inhba Zc3h8 Cyb5d2 Bclaf3 Yes1 Frg2f1 Wdhd1 Fiz1 Cnbd2 Cdc50b Dipk2a Ddhd1 Raly Ap1s3 Ubiad1 Spry2 Tbc1d16 Rcn2 Ctu2 Ppa2
Tnfrsf8 Dnph1 Lzts3 Kcnn1 Gucy1a2 Gigyf2 Ctsl Mrpl38 Rasal2 Dhcr24 Lbr Wnk4 Rfesd Cdt1 Gmeb2 Zfp654 Slc45a1 Lap3 Sec22c Zfp729a Cmc4 Nexmif Dyrk2 Srsf3 Wdr81
Hnrnpdl Spp1 Tcea2 Nsd3 Pde12 Draxin Khdrbs1 Zbtb21 Zer1 Dhx40 Fbh1 Arl6ip5 Asb7 Crlf3 Gid4 Dnajc10 Limd1 Aaas Il15 Hnrnpk Tmem65 Mrps22 Pex11g Slc38a1 Zc3hc1
Pik3r4 Clpx Slc35a5 Pter Il6st Smad5 Magt1 Fam241b Uqcc6 Atp5mj Adam22 Col7a1 Smu1 Ufd1 Rrp7a Gak Pjvk Cmtm8 Gbgt1 Phxr2 Edc4 Tmem158 Tlcd3a Slc35a4 Cyp51
8030441M13Rik Surf4 Jtb Rara Mcur1 Fhad1 Ppm1d Ebi3 Bloc1s5 Extl1 Mettl3 Errfi1 AI987944 Rabep2 Hykk Armc7 Arhgdib Rgl2 Gfra1 Rxra Tspoap1 Snap47 Lrrd1 Tmem184b Atp13a1
Pola1 Rcbtb1 Scd2 Serp2 Itpk1 Mccc1 Hid1 Dennd1b Msi2 Tzmp1 Cdc25b Acadvl Pced1b Brat1 Acot4 Traf3 Fbxl19 Stim1 Zfp507 Lysmd2 Riok2 Ttc39d Trappc4 Tmem147 Lman1
Spdye4c Slc2a9 Phykpl Haao Zbtb40 Emc4 Dmpk Rnf144b Hectd1 Plin3 Snrpa Traj16 Rbl2 Akap13 Polr2b Kcng3 Mcm3ap Tgif1 Myo1g Cap1 Cibar1 Sort1 Nsun7 Nsun2 Lat2
Foxj1 Sqstm1 Rdm1 Dnai1 Map3k1 Rtn4 Elmo1 Tnip1 Ubtd2 Ism1 Myl3 Vsir Cbs Xxylt1 Klhl28 Gtpbp3 Dph6 Ctsa Avl9 Zfp110 Mrpl18 Rab8b Zfp760 Nr1d1 Pnma1
Zfp950 Ei24 Copb1 Kpna7 Nudt1 Tigar E130114P18Rik Hibch Ppp1r35 Pradc1 Psma6 Bcs1l Sra1 Slc25a22 Fam120c Rubcn Efnb3 Rabgap1l Upp2 Kcnk6 Polk Dgkg Gfod2 Slc13a2 Mbd3
Appbp2 Uqcc4 Mcu Fam114a2 Zfand1 Fbxw9 Mical2 F2r Arl13b Zfp263 Higd1b Tmem127 Fdps Tmem129 Mnmip1 Mybl2 Anapc13 Sar1b Lmln Eif3i Ube3d Wdr91 Smad1 Nsun4 Pias3
Foxp3 Cnnm4 Slc30a6 Pros1 Nup153 Kdm4d A730061H03Rik Mgll Pmaip1 Six4 Cxxc4 Cpsf1 Tsr1 Chst12 Tgtp2 Eef2kmt Tmem107 Prcp Nupr1 Gpbp1l1 Thoc2l Rnmt AI854703 Fbxl4 Arhgef25
Elp2 Ifi35 Hoxb4 Tlcd4 Kri1 Hrob Sf3b3 Mbd5 Ryk Zscan10 Cops3 Ogfod2 Rsl1 Stx5a Aggf1 Pfn1 Mapkapk3 Gpr65 Gclm Aldh2 Pcsk4 Rmnd5a Lyset Cnot12 Pcca
Cyth2 Olfml2b Hlcs Slc10a1 Sgms1 Clcnkb Osbpl10 Fmr1 Csk Cldnd2 Dynlt1 Ndufc1 Hspd1 Tex13c2 Clasrp Rcc1 Pik3cb Zdhhc21 Cnot9 Pdia4 Trdmt1 Ube2a Ghitm Dap3 Rnf145
Ppp4r1 Gsk3b Tnfsf8 Rprd2 Poc5 Isg20l2 Wdr82 Pex3 Ccdc38 Topors Adam15 Eif3g Hnrnpc Cycs Spmip7 Churc1 Slc38a11 Grap Cfap20 Nr3c2 Snrpc Tmeff1 Eef1a1 Coa6 Apc
Washc3 Slc1a5 Dock10 Yjefn3 F3 Pafah1b2 Jak3 Wnt11 Sdcbp2 Ddx24 Samd14 Rnf7 Cttnbp2nl Agpat2 Unc93b1 Pltp Serhl Ankrd39 Mex3b Slc16a3 Pde4d Dync1h1 Spata2 Casp2 Tmem70
Spats1 Gprasp3 Phf5a Klrg1 Tmsb15l Aldoc Asnsd1 Fam76b Cnr2 Entrep3 Tmem209 Rnpep Emx2 Nup107 Cdh4 Unk Rab12 Gstcd Esrrg Nnat Tank Traj3 Kremen2 Marchf3 Atp6v1b2
Rpl11 Pogz Tubb5 Zfp106 Mbnl2 Rassf5 Ankrd34a Zswim8 Slirp Prok2 Abraxas2 Them4 Greb1 Bbs9 Ldhd Map3k20 Ccdc126 Zfp638 Elof1 Ikzf5 Cdc34 Nbr1 Supv3l1 Wbp11 Rnf6
B9d2 Msh3 Ubr3 Bnip2 Ankrd52 Prc1 Tmem94 Actn2 Efna3 Dynlrb2 Nt5c3 Uqcrc1 Zfp943 Aplp2 A830005F24Rik Lmf2 Tbc1d9 Etv6 Foxn1 Fam53b Nmrk1 Plcb3 Eaf1 Tenm2 Dvl1
Hk1 Nsun3 Acrbp Ufm1 D830039M14Rik Dennd6b Sbsn Ghdc Wdr4 Mterf1b Fancd2 Aimp1 Bcap31 Ppp4r3a Rbm19 Egln1 Uqcc1 Vdac1 Ramac Rusc2 Zscan21 Fam181a Wee1 Stard10 Drap1
Sdhd Rpn1 Arrdc4 Fnbp4 Ms4a6b N4bp2l2 Rbak Disc1 Hmx1 Rnf19b Rnf10 Gjc2 Siah2 Rab2a Sec24a Gm43302 Prox2 Kcnq5 Mrps18b Mapk1 Xpo5 Ddx46 Prkar2b Stpg4 Traj9
Dlx6 Hoxa9 Pms1 Bltp3a Cacna1e Slit2 Snapc3 Irf1 Smagp Nradd Rad51d Catsperz Parp8 Ube2l6 Srsf9 Insc Casp1 Sin3b Neurl3 Rab39b Lgi4 Cgrrf1 Rimbp3 Slc46a3 Tex9
Ntng2 Susd2 Tmem256 Snx22 P3h3 Usf2 H2-T13 Taf1c Dusp16 Gdf9 Dynll1 Acot2 Ube4a Pigt Mpp2 Cav1 Cnep1r1 Apbb1 Fndc11 Ccdc163 Rps17 Nsmce3 Cdc42ep4 Kncn Lhx3
H2bc7 Hepacam2 Tpcn1 Csrnp1 Spred1 Ccnb1 Sidt2 Ddr1 Metap1 Ctps2 Iqgap3 Inpp5f Hdhd2 Odad3 Zyg11b Mdn1 Pola2 Lamp1 B9d1 Tnrc18 Hint2 Rmi2 Mtf1 Abhd14a Tep1
Noc4l Rpl19 Bicdl2 Uprt Cdk5rap2 Ifit1 Gprc5a Raph1 Tm2d3 Ero1a Sorcs2 Mospd3 Clybl B4gat1 Dnajc27 Gnl3l Mettl28 Zdhhc6 Mycn Bicd1 Card11 Pex6 Atxn7 Acads Gatd1
Krabd3 Pik3ap1 Selenot Kpna2 Pon2 Prph Wdr47 Osbpl5 Med9 Podxl2 Tceanc Trim63 Gpr108 Rab33b Ccdc83 Pelo Alyref Smim12 Psmg2 Zfp82 Gm10961 M1ap Fbxo36 6430548M08Rik Rtkn
Zfp354c Slc6a8 Pimreg Fbxl16 Ilk Meiosin Mn1 Ormdl2 Slc35b3 Azin2 Mrpl15 Adh5 Nsmce1 Armcx4 Ormdl1 Zfp593 Ciao1 Rsrc2 Shisal2b Gm8369 Slc26a6 Ldha Ankrd27 Max Prps1
Pyroxd1 Fadd Pja1 Spc24 Hmbox1 Tlr1 Slk Taf15 Dennd4c Rbm22 Rbsn Lcorl Arsa Pilrb2 Kif5c Arap3 Rnf13 Bbs4 Cox6b2 Pcgf2 Edf1 Gigyf1 Tmem25 Leprotl1 Gm20518
Ccdc87 Lrrc59 Pdgfra Adnp Rad1 Kctd17 Chkb Zfp455 Arrdc1 Bcorl1 Arpc1b Tram1 Ercc6l C1galt1 Tjp1 Cramp1 Rmdn3 Mog Necap1 Slc25a13 Ppp4c Dnaaf5 Faap20 Rer1 Golim4
Ak6 Dxo Itgb7 Ccdc80 Atl3 Ndufaf4 Pnrc1 Ahcyl2 Mxd3 Mrpl44 Zfp961 Tagln2 Foxk2 Slc29a3 Cdc26 Pi4kb Ntaq1 Fgfr2 Ddx39a Arhgef1 Eri2 Hnrnpf Rhbdf2 Lrrc3b Ehd1
Itga2b Nfil3 Gpsm3 Saxo6 Gpr180 Neb Arhgef11 Spdya Aup1 Fam89a Slc1a3 Pik3r3 Mzb1 Rab6b Chac2 Cpt1b Edem2 Ric1 Tln1 Ddx19a Sae1 Cdnf Arl1 Axdnd1 Klhl26
Yy2 Sirt2 Ostc Luc7l3 Kcnab2 Tgm2 Minpp1 Fhip2b Zfyve19 Alppl2 Cdon Zbtb45 Tbxas1 Eef1g Creb3 Scamp2 Fmo5 Rsbn1 Slc4a11 Brca1 Lrp12 Zfp932 Abi2 Paqr8 H2az1
Ubqln1 Tmie Cyp20a1 Lsm14b Dlgap4 Trbj1-6 Chek2 Clec2i Maea Vma22 Plcd1 Cpa2 Asl Ankle1 Arhgef10 Med6 Nkx6-2 Zfp652 Gm20403 Hmmr Dusp2 Cisd1 Ahcyl1 Syvn1 Park7
Barhl1 Rnft1 Adprh Dip2a Samd4 Nkrf Cpeb3 Dhx30 Cnot7 Ggn Dnaja4 Tomm7 Wdr46 Nsmce4a Haus3 Galnt6 Trim8 Gabrr2 Ptges Me3 Rnf216 Zfp189 Grin1 Casq1 Nphp4
Kcnh8 Ccdc97 Ikbke Grip1 Ogfrl1 Trp53 E2f7 Acin1 Swi5 Plod3 Carmil3 Ptdss2 Ppp1r1b Rnf168 Ewsr1 Tcof1 Tmem67 B430305J03Rik Ttc7 Fbxl22 Trpv2 Actb Zfp637 Kifc1 Asphd1
Kbtbd6 Mat2a Atl2 Plek2 Traj38 Atg4d Dcaf1 Phkg1 Rasgrf1 Dock4 Coro6 Cdv3 H1f0 Gata2 Terf1 Senp7 Ano7 Rab3ip Tex12 Mta2 Rln1 Nek1 Atxn1 Il4 Gk5
Lactb Panx2 Armc9 Rheb Matcap1 Dtd2 Sptlc1 Cldn4 Prkar2a Rabepk Rmnd1 Srp72 Nfkbiz Uggt2 Pop1 Ube2d3 Prkca Rnf141 Acsl3 Ubr7 Sec23a Slc16a5 Prkacb Dnpep Aida
Rab14 Nktr Med14 Kif9 Borcs6 Stil Mkks Hdlbp Kansl2 Tigd3 H2ac7 Hapln1 Trac Zfp777 Rad21 Dipk1b Erbin Dmwd Irx2 Uqcc3 Selenbp1 D930048N14Rik Rab3b Tdp1 4933430I17Rik
Nt5dc3 Phf20l1 Thsd1 Tatdn2 St3gal4 Plk2 Ttc7b Akap10 Mycbp Naif1 Spsb3 Entr1 Fbln5 Adat3 Umad1 Cdkl2 Zfp780b P2ry10 Prkab1 Pde4dip Atp5mk Zhx1 Sdhb Trim2 Hip1
Kat6a Mief1 Bccip Pim2 Acyp1 Zfyve1 Hgh1 Gdi2 H2-T3 Kdm4c Otop1 H2ac22 Trim24 Zscan26 Rnf215 Tmem253 Zfp667 Ap3s2 Arfgap2 Prrt1 Gbp11 Sphk1 Clptm1l Ndufv1 Zswim1
Lpcat3 Ubald1 Hat1 Anxa11 Ece2 Mcf2l Psmb6 Hbegf Epx Gm5111 Sesn1 Ap5z1 Dmac1 Map1s Sco1 Nol8 Srd5a1 Slc25a53 Krit1 Lsm7 Tmem167 Trpm6 Chmp2a Ttc16 Wsb1
Mgarp Cep350 Nab2 Slc16a10 Csgalnact2 Myo1c Wdr93 H2ac12 Wipf2 Gatad2a Yipf3 Zfp68 Tiprl Aspscr1 Ephx4 Fkbp5 Spns3 Memo1 Zmym6 Ifngr2 Jak1 Kcnn4 Usp18 Exosc8 Cwh43
Aars2 Slfn8 Ndufaf2 Zfp113 Stk35 Casp3 Atpaf1 Clstn1 Ercc1 Sigmar1 Insig2 Rtn4rl2 Rrs1 Parl Nob1 Tuba1b Arpc5 Pstk Galns Ccnyl1 Synpo2l Pitpnc1 Kyat3 Mex3c Med20
Ube3c Cnot8 Ap3m2 Dnajc30 Cdc5l Fastkd2 Coq3 Camsap2 Tbc1d7 Ppil1 Ccdc50 Cacybp Cct7 Xrn2 Slc12a6 Inka1 Bckdhb Zc3hav1l Fgfr1 Cyba Ttc33 Melk Lin7b Dicer1 Zfp874a
Arhgap31 Fbxw17 Gpr155 Cox5a Casp8 Slc25a5 Selenow Ttc21b Tstd2 Umodl1 Gata3un Rps20 Duxf3 Tpr Coq10a Jazf1 Tle5 Tmem145 Tmem185b Noa1 Hemk2 Prrc2c BC024978 Prpf31 Vcl
Polr2a Tacc3 Lrig2 Uso1 Arid4b Dnaaf1 Xpo1 Mettl8 Slc39a13 Rtf2 Pcid2 Slc30a1 Slc25a2 Osgin2 Prdx6 Kiss1r Ccdc127 H2-T22 Eif5a Adrb1 Psmb1 Ccnh Ffar4 Spata7 Coro1a
Gdpgp1 Trmt10c Lyrm2 Cibar2 Rfxap Crmp1 Man1a2 Sema7a Tspan31 Reps1 Trim46 Mas1 Pold3 B3gnt7 St7 Efr3b Mapkap1 Vax2 Mmp19 Fbxo33 Srprb Ctc1 Entpd8 Angptl4 Angel2
Sall3 B3galt6 Fndc10 Themis2 Vps51 Sdc1 Fcor Ecpas Usp9x Psmb5 Ostf1 Aif1 Otub2 Ticrr Sox12 Nudt2 Scpep1 Vwa8 Spats2l Cul5 Reep2 Zfand6 Eme2 Umps Epha5
Ppp1r9a A730071L15Rik Glul Toe1 Chadl Fzd1 Gab2 Sla Bloc1s4 Kntc1 Smad4 Doc2a Thap4 Spns1 Adck2 Gabarap Frs3 Tsacc Stxbp3 Alad Dtwd1 Gcn1 Mmp16 Stxbp2 Asb1
Mdga1 Bphl Sav1 Man1a Mpzl3 Sprn Rabgef1 Cog2 Bard1 P2ry1 Adamtsl5 Klhdc10 Gng7 Csnk2b Tmem62 Tbc1d31 Zfp397 Xrcc4 Tnfrsf4 Pgap1 Ost4 Ppp2r2a Mad2l1 Serac1 Hs3st3b1
Cers2 Tbc1d24 Capza2 Pnkp Tmcc2 Phlda1 Arl5a Grtp1 Mecr Arhgap42 Naa38 Slc49a4 Ptprk Tmem139 Vkorc1l1 Hsf2bp Ms4a4d Polg2 Zfc3h1 Bcat2 Ankrd10 Trmt10a Ctsc Bahd1 Tagln
Ndufb9 Gm28308 Ccnt2 Foxc1 Ctdp1 Phax Sptbn4 Gjc1 Ccdc85c 1700056E22Rik Prrg2 Asah1 Ttc21a Dnai4 Septin2 Stat6 Tmem163 Hoxa10 Chmp7 Fgf6 Cd247 Anxa2 Raver2 Eogt Kif23
Gsdmd Epg5 Mks1 Arhgdig Trim41 Nhp2 Lig3 Carhsp1 Dele1 Zfp865 Timm17a Abca7 Ppp1r2 Nup50 Irf7 Tox4 Ints13 Lcp1 Cd4 Rassf10 Galnt7 Artn Utp6 Ube2s Prss27
Nfkbil1 Arc Ppp2r3d Zfp689 Ckb Psmd8 Coq2 Map3k3 Fsd1l Ganab Katnal1 Cyren Sgtb Pcf11 Sfn Hpcal1 Hook2 Dnajb14 Coa4 Rmc1 Evi5l Wdr59 Plppr2 Kif11 Ass1
Fxn Kalrn Slc52a3 Ocm Ints14 Cib1 Arhgef2 Med13l Rgs3 Osbpl9 Prmt5 Dleu7 Celf5 Fhl4 H2bc27 Gstm7 Oaz1 Kcnc3 Arhgef18 Znfx1 Polr2h Vldlr Nexn Kcnj2 Drp2
Arl16 3830408C21Rik Rsad1 Mboat7 Pofut1 Cfap221 Trim26 Dyrk3 Mmadhc Xrn1 Galt Mrpl48 Ralgps1 Slc25a12 Camk2d Unc45b Atp6v1h Bmp8a Slc1a4 Ccdc171 Cog1 Utp11 Wnt10b Dclk2 Pear1
Tmco4 Phip St6galnac4 Bmpr2 Etfbkmt Parp3 Tprkb Rnf130 Map3k12 Lpin2 Smim10l2a Arid2 Neil3 Cnpy1 Or55b3 Kif26b Tmem126a Cpap Zfp457 Pja2 Cops2 Fbxo2 Gcgr Deaf1 Slc20a2
Lmbrd2 Mdm2 Cnp Iba57 Hcst Synrg Slc29a1 Vps13c Selenom Wwp2 Tmod3 Twf1 Unkl Rplp1 Chac1 Thnsl1 Rsph6a Eif4a3 Mt2 Zhx3 Cimap3 Alkbh8 Pla1a Heca Ppox
Dixdc1 Eef1akmt2 Dennd2a Cstf3 Spin1 Slc13a5 Rhot1 Strn3 Tssk3 Ankrd33b Aurka Stam2 Endov Naa15 Sh3bgrl3 Gm9978 Dzank1 Pigq Fgf18 Abca5 Eif2ak3 Mansc1 Macrod2 Igf2bp2 H2ac23
Usp21 Taf1a Hacd1 Psmc6 Rfc5 Stk32c Mrps33 Pitpna Ulk4 Traf5 Mcm3 Klc1 Tmem161b Dazl Ccdc146 Crip2 Tiparp Habp4 Rc3h2 Esr1 Rpl7 Tbx4 Cdk12 Dis3l Eif2a
Rspo1 5730596B20Rik Sla2 Hnrnpl Spata1 Ift88 Amh Rilp Rnf44 Tollip Pla2g6 Tmem176a Piezo1 Arel1 Pax6 H2ac21 Pygm Calr Pyurf Sox4 D3Ertd751e Duoxa2 Znhit1 Stk38 Zfr2
Rbm17 Aqr Tox Trafd1 Nudt5 Slc25a45 Dbn1 Cdc7 Foxq1 B2m Kctd1 Rbbp4 BC025920 C1qtnf1 Cyb5b Hunk Pth2 Serf2 Traj31 Cd99l2 Tgs1 Dbp Ten1 Cdca4 Cpeb2
G2e3 Prdm16 Hypk Dcun1d3 Ifi27 Fos Rab40b Smad3 Cib3 Vars1 Ankrd13c Cd47 Kctd16 Rab17 Uba5 Gsc Daglb Bckdk Fermt1 Pea15a Polr3a Ca3 Srsf11 Ptov1 Il18bp
Pus7l Ap2a1 Micu1 Zfp644 Spryd7 Rhebl1 Ndufv2 Mrpl57 Ier3ip1 Urb1 Slc7a6 Irf4 Clns1a Vav2 Rab31 Ticam2 Recql4 Dpysl2 Npff Hyal3 Cplane1 Csrnp2 Polrmt Ager Crb3
Smarcad1 Trbj2-7 Pax5 Dusp18 Spib Orai1 Zfp688 Derl2 Slc12a4 Il2rb Tasor Get4 D630044L22Rik Pfdn4 Xab2 Flywch2 Sugct Dcp1a Foxf1 Eif3c Tprg1l Pcnx1 Ern1 Ccm2 Gmppb
Bet1l Rnh1 Tedc1 Ets2 Scly Tmem50a Camkk2 Abcg4 Kif20b Hs6st1 Mien1 Kifc3 Unc13d Vopp1 Trp53rkb Sike1 Pgm2l1 Cd55 Ptpra Utp14b Denr Btbd18 Cisd3 Gnai2 Abcb1a
Napa Gm10447 Chuk Add1 Sertad4 Ikzf2 Il1rap Ddx23 Gm10717 Tmem200b Cdc123 Gstt1 Plp2 Dtnb 3110070M22Rik Rflnb Zc3h14 Smim33 Tmem229a Snrpg Ypel1 Mtnap1 Arhgap26 Egln2 Pld6
Tars3 Marveld2 Hrh1 Cep57l1 Kash5 Glipr1 Picalm Kdm5a Mrps10 Pmm2 Trappc3 Katna1 Lig1 Tma16 Plekha2 Tax1bp1 Meaf6 Bok Fam171a2 Mon1a Fank1 Ttll11 Tpp2 Adamts10 Rhbdl1
Tigd5 Pex11a Mef2b Mis18a Epas1 H2bc4 Ptpn12 Zmym4 Slc4a8 Col11a2 Mars2 Traj15 Manba Tnfsf12 Dnajb8 Dip2c Wtap Snx9 Zfp512b Cdkn2b Kdm5b Dnm2 Ppp1r12a Desi2 Sparc
Eya3 Il17d Ptges2 Rest Il17c Zdhhc2 Pxmp4 Fchsd1 Ikzf4 Mrpl17 Prrg4 Sim2 Gprc5c Tmub1 Vdr Ubxn6 Echdc3 Ltbp1 Gpatch2l Ankrd13a Stau1 Mbd6 Zfp846 Ankra2 Mon1b
Osr2 Slc66a3 Ppp2r1b Mical1 Trbj2-1 Ifi206 Rtn4rl1 Zfp574 Tesk1 Tal1 Apmap Evx2 Gxylt1 Tlx3 Slc13a3 Ctdsp2 Arhgap35 Thumpd1 Nol6 Zmat3 Ercc6l2 Crocc Ndc1 Chka Hsd11b1
Clasp2 Lrrc66 Gm6658 E030030I06Rik Amn1 Actl9 Dhcr7 Tmem238 Nol7 Plpp2 Mdk Tmem161a Pgk1 Tssc4 Hmgn1 Abcb1b Slc2a1 Gm20521 Pou2f1 Ddx10 Nampt Agap3 Mme Zfp740 Gas2l3
Zfas1 Gm19345 Ttc41 Glg1 Slc43a3 Tcf4 Il12a Gm49486 Chtf18 Atp5f1a Bmpr1b Gjd3 Gpalpp1 Dnajb5 Zfp27 Kpna6 Cacna1h Klf10 LTO1 Ddah1 Bhlhe40 Uckl1 Mex3a Grn B3galt5
Zfp800 Mrps25 Nit2 Psmb8 Npm1 Bambi Smo Pgrmc2 Arhgef19 Abl2 Sntb2 Tnp2 Mamstr Cmah Cep128 Ly75 Usp40 Rgs12 Sppl2b Them6 Npc2 Stambpl1 Apoa2 Crlf2 Hltf
Efr3a Zkscan17 Six5 Fars2 Phactr4 Zfp866 Ptpdc1 Uba3 Fra10ac1 Mrpl21 Ogg1 Mageb3 Pycr1 Josd1 Mcm4 Axl Mef2a Rpl12 1700064H15Rik Tmem131 Il21r Coq7 Coch Sf3b6 Flacc1
Arl15 Fancf Ankrd44 Spcs1 Slc10a7 Arv1 Slc2a8 Gm6899 Snrnp35 H2ac4 Gemin5 Lsm1 Lrch1 Cln3 Ppm1a Pabpc1 Srpk2 Prr12 Zfp619 Crppa Ctnnd2 Dnajc6 Rdh13 Tmem230 Usp42
Syn2 Hoxa6 Cd68 Wdtc1 Abcc10 Wipf1 Dck Ankrd24 Palb2 Myl12b Aptx Atp6ap2 Tecpr2 Rab5if Mrpl3 Gca Atmin Myo15a Zdhhc12 Tedc2 Nr1i3 Odc1 Tubb2a Idh3a Sstr4
Sdhaf4 Unc119b P4htm Arhgap30 Zbtb26 Icmt Capn15 Ocrl St7l Slc38a2 Ppp1r3f Rps15 Batf3 Wdr33 Deptor Fam53a Glt1d1 Ap3b1 Bltp3b P4hb Mprip Alox5ap Grpel2 Uqcrh Gcat
Fgf8 Cdc42se2 Pcbp1 Ubap2 Erc1 Il4ra Nsrp1 Eif2b2 Foxl1 Sc5d Arid1b Emc10 Txnrd1 Timm8b Cdkl1 Satb2 Msh4 Mthfd2l Slc9d1 Slmap Sox5 Nipsnap3b Il12b Rps6kb1 Ralbp1
Madd Cdyl Ltb Gm10306 Nucb2 Srpk1 Taf1d Gpm6b Chchd5 Ccer2 Flywch1 Aven Efs Erg28 Gpr19 Filip1l Ccndbp1 Mplkip Dedd2 Med21 Ppme1 Nectin3 Dpf1 Arhgap19 Asb6
Eif4e2 Cxcl11 Traj4 Pdss2 Ncald Mfap1b Dhdh Ing3 Lpin3 Pink1 Sptbn1 Il18r1 Tctn1 Fbxo22 Tap1 Khsrp Nxpe3 Kcnab3 Idh3g Pxn Dmbx1 Orc6 Cep152 Tmem132e Txnl4b
Fhip1b Immp1l Ugt1a6a Xkr5 Pitpnb Cdc45 Zfp768 Ppfia3 Psd4 Isl1 Washc4 Traj33 Hr Tex15 Rffl Ranbp3 Bcl9l Ppp4r3b Agbl3 Ercc8 Etv3 Tuba1a Dguok Mydgf Sox21
Echs1 Atp1b1 Pdzd8 Uhrf2 Myo18a Trbc2 Ddit4 Tmem150c Hormad2 Pdia3 Prr3 Atic Prkd2 S100pbp Scfd2 Aldh3b2 Vps41 Tnfsf11 Ahctf1 Cd84 Git1 Tmem128 Zbtb6 Ilf3 Abca1
Dolk Ephb3 Mrpl37 Gm37388 Fhl2 Pbx4 Snta1 Trim12c Fv1 Nav2 Rras Zfp985 Cyb5a Gnao1 Nras Notch1 Ing2 Sem1 Usp34 Ttc9c St8sia5 Gtf2h5 Srsf4 Sco2 Man2b1
Trim23 Bcl2 Sord Sez6l2 Usp10 Mob4 Tmem178b Elmo3 Mob1a Atg9a Fnip2 Ssr1 Ppia Slc6a19 Jmjd6 Pag1 Psen2 H2ac6 Tbx15 Treml2 Nfya Ccdc12 Eif3d Tha1 Erlec1
Washc5 Col13a1 Smtn Flot1 Boll H2ac13 Ccdc66 Ctnnb1 Mvk Cul9 Gnaq Gtf2e2 Wwc2 Epc2 Gja5 Cnih3 Atxn2l Atp6v0d1 Igsf3 Ogfr Ankrd9 Ifi47 Pask Gadd45gip1 Naa12
Rpusd1 Eif4g3 Cinp Timm17b Mrtfa Fasl Dhx9 Thyn1 Tnfaip8 Des Fam222b Slc30a9 Cpsf3 Ctdspl2 Slc9a5 Hivep3 Hdac1 2610021A01Rik Cul7 Homer2 Ppfibp1 Polr2m Ddx20 Riok1 Uck1
Sat2 Ints10 Exoc1 Cenpt Kank3 Rrn3 Mrpl28 Arfrp1 Eral1 Rab23 N4bp1 Bag1 Rnf115 Ttll5 Cog3 Or10p22 Atp10a Cmc2 Grid1 Miga1 Nln Birc6 Ube2k Akr1b1 Amacr
Ap3s1 Timm8a2 Gjb2 Zfp882 Snx17 Gm20441 Scyl3 Nmt2 Cebpzos Xpnpep1 Cldn10 Abi3 Zfp382 Noxo1 Ahcy Borcs8 Ptbp1 Jade1 Stard5 Fubp1 Akirin2 Mef2d Zfand4 Prpf38a Crb2
Bach2 Pik3c2a Gsdme Cep95 Rbm14 Foxo1 Ablim1 Ung Tmem11 Csf2ra Clcn1 Tgfbi Cep120 Dgcr8 Sfpq Zcchc17 Insl3 Gm9776 Kdm2b Nufip1 Prkci Rb1cc1 Ash1l Smarcb1 Rin2
Drg2 Slc41a2 Prdm14 Polr1c Eif2s3x Amigo1 Meiob Rflna Abhd10 Sapcd2 Ccnl1 Arhgef12 Mt3 Rtf1 Rpl7a Lyar Rpain Usp43 Ints9 Zfp39 Iqck Trib3 Nat14 Actr6 Cul2
Rcor3 Ampd2 Mcee Cnpy4 Phyh Pcgf1 Atp5pb Sema3b Usp38 Pglyrp2 Spats2 Cbr3 Adamts8 Sdad1 A930033H14Rik Rora Llgl1 Pih1d1 Ube2m Phactr2 Clock Trim27 Cimap1c Wdr74 Gfpt1
Mrps30 Polr3c Prepl Doc2g Ms4a6c Gnb1l Pygo2 Smad6 Cysrt1 Kdm4b Pfkfb2 Ttpa Afap1l2 Slc37a3 Fem1b Clcn6 Wls Sde2 Nae1 Dand5 Ubqln2 Pmvk B4galt2 Haus4 Gpn2
Otx1 Atm Aig1 Efcab7 Ctns Nin Rhoj Klf16 Scn4b Add3 Lin54 Ddx31 Prn Rbm43 Zfp12 Mapk1ip1l Mrpl19 Epb41 Stoml2 Immt Pip4p1 Cep104 Galnt16 Tti2 Edaradd
Gfod1 Antkmt Mapkbp1 Ttpal Pcbd2 Gng14 Rmp64 Hoxb6 Slc25a36 Celsr3 Traj30 Mgme1 Unc13b Tes Asphd2 Gzf1 Zic4 4931422A03Rik 9430015G10Rik Rps27 Gm27021 Fam20b Hells Ebag9 Anln
Acacb Rab7 Acsl1 Tmem80 Stat5b Maml2 Cep89 Ywhag Hmcn1 Ddx56 Sfxn5 Por Zc3h3 Zc3h6 Dlst 1700001O22Rik 4933427D14Rik Zmym1 Thra Cdc14b Rab5b Rpf2 Eif2b1 Vat1 Mroh8
Dpm2 Fscn3 Cenpf Apof Snip1 Nppc Zrsr2-ps1 Cab39 Adamtsl4 Apoh Cnksr3 Cnksr1 Tsc2 Trappc10 Strn4 Cog7 Lrp10 Lamtor3 Synj2 Nefm Zfp410 Ftsj1 Kctd21 Ppp3r1 Mettl1
Rbm25 Pik3ca Itgb1 Npr2 Dennd5a Mtfr1 Dctd Flot2 Styxl1 Dnaja2 Zfhx4 Rap1b Ndrg2 Smn1 Tmt1a Secisbp2 Mxra8 Ift46 Serpinc1 Emb Cep57 Pmepa1 Erp44 Casz1 Chchd4
Mpzl1 Trip4 Kdm1a Dyrk1a 1110004F10Rik Col1a1 Stk4 Ecsit Pcdh1 Fus Tlr2 Gdpd1 Slc35a1 Siva1 Scamp4 Eif3a Cacna1a Lysmd1 Fastkd1 Vmp1 Tti1 Timm44 Tbc1d23 Arhgef4 Txn1
Dscc1 Henmt1 Brox Stk39 Tsg101 Ptpa Btbd7 Kdm1b Pknox2 Hsp90aa1 Rabggta Mia2 Atg5 Fbxo6 Sox8 Rbks Foxj2 Ccdc186 H2bc12 Aff4 Drc10 Zfp981 Mrm2 Sgcg Aunip
Champ1 Mtnd2 Dut Tnpo2 Rps5 4930524J08Rik Map2k5 Ccdc30 Pfn2 Aacs Mfap1a Gnpat Akap9 Tm2d1 Tfcp2l1 Fip1l1 Pogk Nrip1 Smim19 Colec11 Peds1 Lrp2bp Zbtb20 Traj2 Acp7
Slc36a4 Fnip1 Mfsd11 Trp53bp1 Phf6 Rce1 Trp53inp2 Szt2 Tob1 Bpgm Guk1 Msmo1 Ttc9 Odad4 Ergic3 Bri3bp Zfp683 Cul1 Alox12e Traf7 Ammecr1 Lmbr1 Zfp957 Dynlrb1 Trp53rka
Ergic2 Chd3 Ftl1 Mapk3 Acsl4 Nosip Zrsr2 Naa20 Vac14 Capn7 Larp1 Poln Atp5mc1 Zfp988 Zfp207 Osbpl7 Dgat1 Atp5mc3 Brd7 Fanca Lrrfip1 Xndc1 Eef2k Cep290 Txndc5
Serinc5 Gng2 Mst1 Pole4 Irf9 Pkd2 Cdca7 Drc3 Nebl Slc30a7 Tmem95 Emc3 Zmynd11 Gramd1c Srp9 Plrg1 Pigb Sik1 Snx11 Art2b Rhoh Ssh1 Cd2 Taf12 Casp6
Traj12 Stx8 Ehmt2 E2f8 Ndufa12 Gpr37 Phf20 Ptch1 Shfl Dhrs11 Sp6 Sars1 Dnajc14 Ifit3b Eps15 Cars1 Tfap4 Tmed9 Actl6a Ubl7 Ppp1cb Polr3d Fam78a Zfpl1 Rala
Ubac1 St3gal2 Rnls Casp8ap2 Gemin7 C1ql4 Zfp423 Otud7a Rarg Prickle4 Themis Zfp101 Smcr8 Akt2 Rab5a Tifa Fam131a Spata6l Wsb2 Myc Slc25a42 Cirbp Ifit1bl2 Septin7 Pacc1
Gdap2 D030025P21Rik Rprml Acp1 Rpl5 Btbd2 Nap1l1 Mapda Bcl10 Aars1 Slc25a14 Septin10 Foxred1 Usp1 Dab2ip Ubxn8 Med27 Aqp5 Cmpk1 Snrnp27 Scube3 Clcf1 Cnot4 Cln8 Arhgap4
Ankzf1 Gm42791 Zbtb37 Xpnpep2 Mrpl10 Aftph Eif2ak2 Clspn Chsy1 Kcnj4 Dag1 Isyna1 Nelfa Oxct1 Lypla1 Cog4 Arsk Anp32e Brf1 Psmd14 Pskh1 Dusp9 Shisa5 Ssna1 Pnpt1
Kifap3 Txndc16 Tspan32 Swsap1 Arx Hnrnph1 Lrguk Inha Gna11 Sumf2 Rbis Bend3 Acbd5 Stoml1 Fbxo27 Gga2 Rnf11 Thap2 Kat7 Tmem97 Smg8 Cd37 Chst5 Fignl2 Rgs10
Zfp786 Htatsf1 Tiam1 Cimap1b 2010109A12Rik Zfp60 Armc6 Lrig3 Astl Tsnaxip1 Tab2 Cimip2b Lysmd4 Ttc22 Prpf19 Mns1 Nkiras1 Shank1 Dnajc12 Ighv1-58 Sstr3 Gnptab Exoc5 Mrpl49 Rassf1
Chd2 Ramp1 Nfkbid Fkbp3 Emp3 Sell Hspa9 Arpp19 Zfp715 Gab3 Lacc1 Uvrag Arhgap28 Prim1 Rbm3 Pycard Cracr2a Slc25a17 Tgfb2 Iftap Ovol3 Ubxn10 Foxe1 Hdac11 Tapbp
Api5 Ms4a10 Usp28 Rnf114 Thumpd3 Psmb10 Atg10 Samhd1 Cep63 Zfp696 Ggt1 Cyp11a1 Cacna2d1 Cpne1 Pik3c3 Lrpprc Ipo11 Efemp2 Vipr1 Ppp1r12b Pdgfa Tmem87a Ifngr1 Etfrf1 Nab1
Lurap1 Btn1a1 Proca1 Socs3 Gm21738 Dlx1 Cuedc2 Gm28053 Eif4b Fam13a Acadsb Mppe1 Dlx2 Abhd18 Rpap2 Hagh Arrdc3 Vezf1 Camk1d Nt5m Scyl1 Mtg1 Snx25 Nrm Setd7
Slc41a1 Zcchc9 Cc2d1a Plag1 Gfer Zbtb5 Nacc2 Tada3 Ap1m2 Topbp1 Timm10 Dera Zmym2 Bcl7c Igflr1 Slc7a5 Fbxl13 Sugt1 Cables1 Nanos3 Itgb3 Cables2 Sart3 Gps1 Ppm1g
Stard13 Yae1d1 Zbtb42 Bysl Calu Mrps12 Cd48 Hnrnpul2 Plekhm2 Akna Zfyve16 Cbfa2t3 Ccdc59 Rab22a Arhgap23 Decr1 Dnal1 Nsf Ptp4a2 Mcts1 Gcdh Cyth1 Tecr Tatdn3 Sbno1
Tbc1d2b Zzef1 Syn1 Tmsb10 Ccnd1 Crls1 H2-DMa Suco Lats1 Gtf3c1 Ttc3 Lysmd3 Entpd1 Tbc1d13 Mutyh Pprc1 Esrra Casc3 Ddx3x Ly6g5b Herc6 Ankrd13b Chek1 Stk24 Dnmt3l
Ubl5 Gar1 Stimate Hps5 Exoc3 Cdk2ap2 Polr2d Got2 Yme1l1 Ptrhd1 Atp5po Kctd12 Zfp707 Capn11 Acot13 Catspere2 Zbtb7a Ctdsp1 Ubald2 4930503L19Rik Poldip3 Lamb3 Rbm38 Slc16a6 Cetn3
Zscan2 Txn2 Atp2b1 Rsph3b Pigl Zfp583 Mtfr1l Smc2 Stx3 Ncoa7 Taok2 Plekha5 Rdh10 Cyc1 Tlcd2 Ajuba Pxylp1 Pde6d Akt3 Arf4 Tnfaip2 Siah1b Hipk1 Zfp26 Pcgf5
Grb10 Prtn3 Rab20 Stk40 Egfl7 Mta1 Lamtor2 4833439L19Rik Smchd1 Mki67 Gm42669 Cd38 Vps54 Immp2l Znrf2 Mrrf Wdfy3 Akap1 Pemt Tbccd1 Slc25a35 Hexb Acvr1b Gtf3c2 Paqr7
Trhde Slc25a46 Aldh9a1 Btf3l4 Malt1 Zmat5 Pdlim2 Cd2bp2 Wfikkn1 Tra2b Kansl1 Adprs Cltb Ccdc15 Gm9949 Ly86 Ngly1 Vim Ncoa6 Cnst Fkbp8 Tesmin Ndufs3 Lgals3 Dnaaf10
Tmem138 Gtf2a2 Ar Kdm8 Srrt Sorl1 Snn Hivep1 Usp36 Gm21974 Srsf6 Snx33 Gsx1 Prpf3 Megf6 Setdb2 Hoxc8 Bdp1 Nup42 Prmt6 E2f3 G3bp2 Clhc1 Stk26 Shoc2
Gapdh Frmd5 Gm42957 Vrk3 Ccdc86 Gprin3 Pigv Traf3ip3 Iffo1 Ufl1 Atp13a2 Gcsh Tnnc2 Slc5a3 Nr6a1 Commd1b Crygn Trmt2a Zkscan8 Rbm6 Ulk3 Yif1b Cdr2 Adam33 Rgs2
Pgap2 Mier3 Prss30 Gas2l1 Nubp2 Tmem278 Ccl22 Lxn Repin1 AW554918 Vdac3
